Organism: Homo sapiens
Source: miEAA, miRTarBase mature

microRNAs (7):
hsa-miR-16-5p, hsa-miR-15a-5p, hsa-let-7a-5p, hsa-miR-155-5p, hsa-miR-1-3p, hsa-miR-186-5p, hsa-miR-98-5p

microRNA set: SNX6
